Organism: Homo sapiens
Source: Enrichr library CellMarker Augmented 2021
Set type: marker genes of a cell type
Resource: http://biocc.hrbmu.edu.cn/CellMarker/

Genes (13):
- AFP (alpha fetoprotein)
- BMP15 (bone morphogenetic protein 15)
- DAZL (deleted in azoospermia like)
- DDX4 (DEAD-box helicase 4)
- GDF9 (growth differentiation factor 9)
- GPC3 (glypican 3)
- KIT (KIT proto-oncogene, receptor tyrosine kinase)
- NLRP5 (NLR family pyrin domain containing 5)
- POU5F1 (POU class 5 homeobox 1)
- SALL4 (spalt like transcription factor 4)
- SYCP3 (synaptonemal complex protein 3)
- ZAR1 (zygote arrest 1)
- ZP4 (zona pellucida glycoprotein 4)

Gene set: Germ cell:Ovary
